Organism: Homo sapiens
Source: miEAA, NPInter mature

microRNAs (7):
hsa-miR-135b-5p, hsa-miR-136-3p, hsa-miR-216a-3p, hsa-miR-296-3p, hsa-miR-455-3p, hsa-miR-542-3p, hsa-miR-5688

microRNA set: AC104135.2
